NONHSAG029353
Homo sapiens, miEAA, NPInter mature

microRNAs (12):
hsa-miR-4306, hsa-miR-185-3p, hsa-miR-4644, hsa-miR-374b-3p, hsa-miR-212-5p, hsa-miR-223-3p, hsa-miR-328-3p, hsa-miR-374a-3p, hsa-miR-214-5p, hsa-miR-6088, hsa-miR-369-3p, hsa-miR-129-5p
